microRNA set: negative regulation of tyrosine phosphorylation of STAT protein (GO:0042532)
Species: Rattus norvegicus
Database: miEAA, GO Annotations indirect mature

microRNAs (1):
rno-miR-30c-1-3p
